# EIF1B-AS1

Organism: Homo sapiens
Source: Enrichr library lncHUB lncRNA Co-Expression
Set type: genes whose expression correlates most with the named gene across public RNA-seq samples
Resource: https://amp.pharm.mssm.edu/lnchub/

Genes (100):
- GAB3 (GRB2 associated binding protein 3)
- NFE2 (nuclear factor, erythroid 2)
- IQGAP2 (IQ motif containing GTPase activating protein 2)
- SPN (sialophorin)
- KRABD2 (KRAB domain containing 2)
- TNRC6B (trinucleotide repeat containing adaptor 6B)
- ATP8B4 (ATPase phospholipid transporting 8B4 (putative))
- SPDYE8 (speedy/RINGO cell cycle regulator family member E8)
- GOLGA8R (golgin A8 family member R)
- CDADC1 (cytidine and dCMP deaminase domain containing 1)
- SPDYE5 (speedy/RINGO cell cycle regulator family member E5)
- CARF (calcium responsive transcription factor)
- FAN1 (FANCD2 and FANCI associated nuclease 1)
- APOOL (apolipoprotein O like)
- ZNF141 (zinc finger protein 141)
- DNAH1 (dynein axonemal heavy chain 1)
- SPDYE17 (speedy/RINGO cell cycle regulator family member E17)
- PKD2L2 (polycystin 2 like 2, transient receptor potential cation channel)
- BLTP3B (bridge-like lipid transfer protein family member 3B)
- ACSS3 (acyl-CoA synthetase short chain family member 3)
- MYRIP (myosin VIIA and Rab interacting protein)
- PXK (PX domain containing serine/threonine kinase like)
- GOLGA8S (golgin A8 family member S)
- GAPT (GRB2 binding adaptor protein, transmembrane)
- MLYCD (malonyl-CoA decarboxylase)
- NUDT13 (nudix hydrolase 13)
- GOLGA8O (golgin A8 family member O)
- GOLGA8M (golgin A8 family member M)
- SPDYE9 (speedy/RINGO cell cycle regulator family member E9)
- CRBN (cereblon)
- GOLGA8Q (golgin A8 family member Q)
- SPDYE1 (speedy/RINGO cell cycle regulator family member E1)
- CREBRF (CREB3 regulatory factor)
- N4BP2L1 (NEDD4 binding protein 2 like 1)
- LIN7A (lin-7 cell polarity scaffold A)
- ZNF782 (zinc finger protein 782)
- ZNF493 (zinc finger protein 493)
- SPDYE16 (speedy/RINGO cell cycle regulator family member E16)
- ZNF717 (zinc finger protein 717)
- GOLGA8T (golgin A8 family member T)
- FBXL17 (F-box and leucine rich repeat protein 17)
- ZNF808 (zinc finger protein 808)
- EBLN2 (endogenous Bornavirus like nucleoprotein 2)
- MSI2 (musashi RNA binding protein 2)
- TMEM161B (transmembrane protein 161B)
- ZNF619 (zinc finger protein 619)
- LYRM7 (LYR motif containing 7)
- PIKFYVE (phosphoinositide kinase, FYVE-type zinc finger containing)
- TCAIM (T cell activation inhibitor, mitochondrial)
- KLHDC1 (kelch domain containing 1)
- NNT (nicotinamide nucleotide transhydrogenase)
- SPDYE3 (speedy/RINGO cell cycle regulator family member E3)
- OXNAD1 (oxidoreductase NAD binding domain containing 1)
- ITPR2 (inositol 1,4,5-trisphosphate receptor type 2)
- ANKAR (ankyrin and armadillo repeat containing)
- SPDYE21 (speedy/RINGO cell cycle regulator family member E21)
- TMPPE (transmembrane protein with metallophosphoesterase domain)
- GOLGA8J (golgin A8 family member J)
- GOLGA8K (golgin A8 family member K)
- PPP1R3E (protein phosphatase 1 regulatory subunit 3E)
- GOLGA8H (golgin A8 family member H)
- ACAT1 (acetyl-CoA acetyltransferase 1)
- ZMYM6 (zinc finger MYM-type containing 6)
- C11orf65 (chromosome 11 open reading frame 65)
- TBC1D5 (TBC1 domain family member 5)
- USF3 (upstream transcription factor family member 3)
- DMAC2L (distal membrane arm assembly component 2 like)
- PCBD2 (pterin-4 alpha-carbinolamine dehydratase 2)
- TSSK4 (testis specific serine kinase 4)
- ABHD18 (abhydrolase domain containing 18)
- ZNF445 (zinc finger protein 445)
- ZNF546 (zinc finger protein 546)
- CCDC200 (coiled-coil domain containing 200)
- SETDB2 (SET domain bifurcated histone lysine methyltransferase 2)
- DENND4A (DENN domain containing 4A)
- TEC (tec protein tyrosine kinase)
- RAB37 (RAB37, member RAS oncogene family)
- ZNF852 (zinc finger protein 852)
- NUDT6 (nudix hydrolase 6)
- ZNF660 (zinc finger protein 660)
- ZNF429 (zinc finger protein 429)
- ASB14 (ankyrin repeat and SOCS box containing 14)
- DOCK8 (dedicator of cytokinesis 8)
- GOLGA8N (golgin A8 family member N)
- PGBD4 (piggyBac transposable element derived 4)
- NUDT7 (nudix hydrolase 7)
- PTCD2 (pentatricopeptide repeat domain 2)
- FAM186B (family with sequence similarity 186 member B)
- S100Z (S100 calcium binding protein Z)
- CAT (catalase)
- PLCL2 (phospholipase C like 2)
- WDPCP (WD repeat containing planar cell polarity effector)
- ZNF763 (zinc finger protein 763)
- NKTR (natural killer cell triggering receptor)
- MOB1B (MOB kinase activator 1B)
- YAF2 (YY1 associated factor 2)
- TEX52 (testis expressed 52)
- BTBD18 (BTB domain containing 18)
- BCKDHB (branched chain keto acid dehydrogenase E1 subunit beta)
- FTCDNL1 (formiminotransferase cyclodeaminase N-terminal like)
